Organism: Homo sapiens
Source: ChEA3 tissue library, pancreas
Content: genes co-expressed with the factor in samples of this tissue

Co-expressed genes (300):
BICC1, PCDHGB6, MMP15, ONECUT2, SHROOM3, SERPING1, TSPAN14, ACSM3, ERBB3, HSPG2, IGSF3, RBPMS, INAVA, SFRP5, ARHGEF40, FGFR4, GOLM1, NYNRIN, FARP1, SLC1A1, RNF122, MOB3B, SLC15A1, FGFRL1, F5,
FILIP1L, ATP11A, ADH6, GGT1, KIAA0319L, SEMA6A, GATA6, CDC42EP1, CCDC198, LTO1P1, PLD1, SHISA2, FUT4, SLC4A4, PKDCC, FGFR3, LARGE1, CD24, ALAD, SLC44A3, NHSL3, MAGI1, PRDM16, SEMA4G, B4GALT1,
GPC4, SMAD6, MARCKSL1, RP11-468N14.6, CASTOR3P, SLC28A3, CGN, GALNT4, FAM149A, C1RL, KIF13B, SCTR, TMEM51, PAK5, MYRF, MARCHF9, NRG3, SPINT1, KLF5, VGLL4, GDF11, MON1B, CD276, DLG3, GPRIN2,
ADCY6, DAPK1, TJP2, ANXA4, PRSS8, FGFR2, SFXN3, DAB2IP, PRMT2IP, ABHD4, LYPD6B, LMO4, CCDC120, LGR4, ONECUT1, GJB1, DSG2, RP11-736N17.11, CUX2, TMPRSS13, NSUN7, SNTB1, ATXN7L3, C1orf198, SGK2,
AASS, ZHX2, BMF, TCF7L2, MAN2B1, RP1-290F12.3, LAMB1, LAD1, ARHGEF38, KIAA1217, SH3RF1, RP11-34E5.4, GRB7, PBX1, SPMIP5, LIPH, ARSD, FAM110C, GGT7, TRABD2B, PKHD1, LYPD1, RPS6KA2, WNK2, KCND2,
NTRK2, ARHGEF34P, EDN1, CLDN2, RHOU, GRHL2, TJP1, ASAP3, GAL3ST1, FNDC4, IFT140, SCUBE3, RGS3, DHRS3, SSBP3, COL18A1, CAMSAP3, NDRG2, HNF4A, FAM222B, IGHV7-81, SLC22A23, GPR35, SMO, PHETA1,
DOK4, PTPRG, CLDN6, SHANK2, ERBB2, DACT2, TRPV6, GGTLC5P, CARD10, ADAMTS7, GGTLC1, F11R, CSRP3, ADGRL2, FRAS1, PROM1, B4GALT4, WWC1, PLCD1, TBC1D16, LRG1, ADGRA3, KCNK5, LYPD6, IGHVII-78-1,
ACSL5, APLP2, PFKFB3, IGHV3-79, MIDN, EYA4, PMEPA1, RAB19, ADORA1, ALG12, NHS, ZSWIM6, B3GALT5, ESRP2, RP11-757F18.3, NECTIN2, LTBP3, ANXA9, CTNND2, RP11-356M20.1, ZNF532, CDS1, CTTNBP2NL, HS3ST1, HYAL2,
DIO3, LRRC7, FRMD8, MYO6, ARSL, FBLIM1, SOX9, DCDC2, SH3BP4, ZNF704, PLXNB2, FAM171A1, DNAJC22, HSPB8, ADAMTS18, MEX3A, KLHDC7A, RHOC, RAB25, GPRC5C, PLEKHB1, PHLDB1, SLC19A3, GLUD2, PARD3,
ZFP36L1, IQSEC2, RBPJ, TTYH1, HNF1A, MFAP2, TNFRSF10B, HOGA1, C2orf72, AGRN, UPK1B, FRMD4A, CTD-3006G17.2, USP44, HID1, KRT19, RTKN, ANKRD1, FSTL1, PAQR8, ABCC3, RAB43, TES, ZC4H2, FTH1P15,
PATZ1, MOV10, SMIM10L2A, LRRC75B, TPM1, CDX2, TEAD2, SLC38A3, PLEKHG6, ILDR1, NFKBIZ, CAPN5, SDC3, ST14, PRSS16, SCAMP4, CCN2, RREB1, DPF3, SLC22A3, RP5-862P8.2, HEPH, PLXNB1, SDC4, BCAR1,
HDHD3, SRC, EFEMP2, ADCY5, SMIM10L2B, SFTA2, EPHA1, TST, PCNX2, CDC42BPB, MTCYBP16, ADCY8, EDA, MARVELD3, MPZL3, CPM, TLE1, RP11-488L18.4, ARHGEF5, ACAA1, GABRB1, EVC, ISYNA1, BBS1, PGAP3

Transcription factor: HNF1B (HNF1 homeobox B)
